# Myocardial infarction

Organism: Rattus norvegicus
Source: miEAA, MNDR precursor

microRNAs (13):
rno-let-7i, rno-mir-1, rno-mir-100, rno-mir-133a, rno-mir-150, rno-mir-195, rno-mir-208a, rno-mir-21, rno-mir-210, rno-mir-30a, rno-mir-34a, rno-mir-363, rno-mir-499
